# DLG1

Organism: Homo sapiens
Source: Harmonizome dataset MSigDB Cancer Gene Co-expression Modules
Set type: co-expressed gene
Association: gene-gene associations by co-expression of genes across collections of microarray samples
Measurement: gene expression by microarray or RNA-seq

discs, large homolog 1 (Drosophila). This gene encodes a multi-domain scaffolding protein that is required for normal development. This protein may have a role in septate junction formation, signal transduction, cell proliferation, synaptogenesis and lymphocyte activation. Several alternatively spliced transcript variants encoding different isoforms have been described for this gene, but the full-length nature of some of the variants is not known. [provided by RefSeq, Feb 2011] (NCBI Entrez Gene Database, 1739)

Genes (78):
- ABHD6 (abhydrolase domain containing 6, acylglycerol lipase)
- ARHGAP21 (Rho GTPase activating protein 21)
- ARL8B (ARF like GTPase 8B)
- ATG2B (autophagy related 2B)
- ATP2B2 (ATPase plasma membrane Ca2+ transporting 2)
- BLTP1 (bridge-like lipid transfer protein family member 1)
- BTBD3 (BTB domain containing 3)
- CAMK2G (calcium/calmodulin dependent protein kinase II gamma)
- CCDC25 (coiled-coil domain containing 25)
- CCDC92 (coiled-coil domain containing 92)
- CERT1 (ceramide transporter 1)
- CLDND1 (claudin domain containing 1)
- DDHD2 (DDHD domain containing 2)
- DLG1 (discs large MAGUK scaffold protein 1)
- DNAJB14 (DnaJ heat shock protein family (Hsp40) member B14)
- DYNC1I2 (dynein cytoplasmic 1 intermediate chain 2)
- EFCAB14 (EF-hand calcium binding domain 14)
- EPB41L3 (erythrocyte membrane protein band 4.1 like 3)
- ERBIN (erbb2 interacting protein)
- FAM168B (family with sequence similarity 168 member B)
- FAM219A (family with sequence similarity 219 member A)
- FAXDC2 (fatty acid hydroxylase domain containing 2)
- FBXO9 (F-box protein 9)
- FBXW11 (F-box and WD repeat domain containing 11)
- FRYL (FRY like transcription coactivator)
- GLTP (glycolipid transfer protein)
- GOLGA7 (golgin A7)
- GORASP1 (golgi reassembly stacking protein 1)
- GPR107 (G protein-coupled receptor 107)
- GPRC5B (G protein-coupled receptor class C group 5 member B)
- HERC2 (HECT and RLD domain containing E3 ubiquitin protein ligase 2)
- HERC4 (HECT and RLD domain containing E3 ubiquitin protein ligase 4)
- HIGD1A (HIG1 hypoxia inducible domain family member 1A)
- IL6ST (interleukin 6 cytokine family signal transducer)
- IPO5 (importin 5)
- IQSEC1 (IQ motif and Sec7 domain ArfGEF 1)
- KCNJ10 (potassium inwardly rectifying channel subfamily J member 10)
- KLHL21 (kelch like family member 21)
- LANCL1 (LanC like glutathione S-transferase 1)
- MAP4K4 (mitogen-activated protein kinase kinase kinase kinase 4)
- MAPK10 (mitogen-activated protein kinase 10)
- MAPK8IP3 (mitogen-activated protein kinase 8 interacting protein 3)
- MARF1 (meiosis regulator and mRNA stability factor 1)
- MOAP1 (modulator of apoptosis 1)
- MRTFB (myocardin related transcription factor B)
- MTMR4 (myotubularin related protein 4)
- NAPEPLD (N-acyl phosphatidylethanolamine phospholipase D)
- NAPG (NSF attachment protein gamma)
- NCS1 (neuronal calcium sensor 1)
- NIPA1 (NIPA magnesium transporter 1)
- NPTN (neuroplastin)
- OCIAD1 (OCIA domain containing 1)
- PDP1 (pyruvate dehydrogenase phosphatase catalytic subunit 1)
- PHLPP2 (PH domain and leucine rich repeat protein phosphatase 2)
- PLEKHA1 (pleckstrin homology domain containing A1)
- PLEKHB1 (pleckstrin homology domain containing B1)
- PREPL (prolyl endopeptidase like)
- PRRG1 (proline rich and Gla domain 1)
- PRXL2A (peroxiredoxin like 2A)
- PTK2 (protein tyrosine kinase 2)
- RAPGEF2 (Rap guanine nucleotide exchange factor 2)
- RNF13 (ring finger protein 13)
- RTN4 (reticulon 4)
- SAP30L (SAP30 like)
- SELENOI (selenoprotein I)
- SH3GLB2 (SH3 domain containing GRB2 like, endophilin B2)
- SIK3 (SIK family kinase 3)
- SLAIN1 (SLAIN family member 1)
- STAMBP (STAM binding protein)
- SUN2 (Sad1 and UNC84 domain containing 2)
- TAFA5 (TAFA chemokine like family member 5)
- TBC1D10B (TBC1 domain family member 10B)
- TF (transferrin)
- TNS2 (tensin 2)
- TSNAX (translin associated factor X)
- ZER1 (zyg-11 related cell cycle regulator)
- ZNF565 (zinc finger protein 565)
- ZNF710 (zinc finger protein 710)

Link: http://www.broadinstitute.org/gsea/msigdb/cards/GCM_DLG1
